GO term: histone H2AQ104 methyltransferase activity
Species: Candida albicans SC5314
Database: Gene Ontology annotations
Description: Catalysis of the reaction: L-glutamine(104)-[histone H2A] + S-adenosyl-L-methionine = N(5)-methyl-L-glutamine(104)-[histone H2A] + S-adenosyl-L-homocysteine + H+. Note that this corresponds to Q105 in yeast.
Identifier: GO:1990259
Synonyms: histone glutamine methylase activity; histone glutamine methyltransferase activity; histone-glutamine methyltransferase activity; histone-glutamine N-methyltransferase activity
Parent terms: is a protein-glutamine N-methyltransferase activity; is a histone H2A methyltransferase activity
Aspect: molecular function
Evidence codes: IBA biological aspect of ancestor

Genes annotated directly (1):
- NOP1 (rRNA methyltransferase): enables, IBA
